GO term: glycine:sodium symporter activity
Species: Bos taurus
Database: Gene Ontology annotations
Description: Enables the transfer of a solute or solutes from one side of a membrane to the other according to the reaction: glycine(out) + Na+(out) = glycine(in) + Na+(in).
Identifier: GO:0015375
Parent terms: is a neutral L-amino acid:sodium symporter activity; is a organic acid:sodium symporter activity; is a glycine transmembrane transporter activity
Aspect: molecular function
Evidence codes: IBA biological aspect of ancestor; IEA electronic annotation; ISS sequence or structural similarity

Genes annotated directly (4):
- SLC38A2 (solute carrier family 38 member 2): enables, ISS
- SLC6A17 (solute carrier family 6 member 17): enables, ISS
- SLC6A5 (solute carrier family 6 member 5): enables, IBA; IEA
- SLC6A9 (solute carrier family 6 member 9): enables, ISS
